abnormal neuronal precursor cell number
Mus musculus, Mouse Genome Informatics, Mammalian Phenotype annotations of single-gene genotypes

deviation from the normal count of the neuroblast embryonic cells that develop into nerve cells or neurons

Identifier: MP:0004979
Synonyms: abnormal neuroblast cell number; abnormal NPC number; abnormal number of neural progenitor cells
Parent terms: is a abnormal neuron number
Child terms with annotated genes: increased neuronal precursor cell number (13); decreased neuronal precursor cell number (38)

Genes whose perturbation gives this phenotype (5):
- Mir582 (microRNA 582): Mir582<em1Minz>/Mir582<em1Minz> PMID:35685988
- Tuba1a (tubulin, alpha 1A): Tuba1a<quas>/Tuba1a<quas> PMID:31386652
- Chd7 (chromodomain helicase DNA binding protein 7): Chd7<Gt(S20-7E1)Sor>/Chd7<Gt(S20-7E1)Sor> PMID:20736290; Chd7<Gt(S20-7E1)Sor>/Chd7<+> PMID:20736290
- Pou3f2 (POU domain, class 3, transcription factor 2): Pou3f2<tm1Tno>/Pou3f2<tm1Tno> PMID:8543155
- Pqbp1 (polyglutamine binding protein 1): Pqbp1<em1Jhhan>/Pqbp1<em1Jhhan> PMID:39037895; Pqbp1<em1Jhhan>/Y PMID:39037895

Further genes annotated to more specific terms (49):
Elp2 Slk Cep63 Dmrta2 Cntf Llgl1 Lrrk2 Neil3 Srrm4 Csmd3 Katna1 Rbl1 Trp53 Phox2b Npy1r Lncbar Cdkn1a Cep55 Smo Neurog2 Zbtb18 Katnb1 Wdfy3 Vit Aspm
Nkx2-9 Chmp1a Rbfox3 Npy2r Dll1 Brinp1 Zfp521 Wdr62 Gdf11 Psen1 Gt(ROSA)26Sor Gas1 Jag1 Mirc20 Cckar Erbb2 Dagla Lmx1b Kif20b Trp53bp2 Ptf1a Fst Ptbp2 Nes
